GO term: L-phenylalaine oxidase activity
Species: Sus scrofa
Database: Gene Ontology annotations
Description: Catalysis of the reaction: H2O + L-phenylalanine + O2 = 3-phenylpyruvate + H2O2 + NH4+.
Identifier: GO:0106329
Parent terms: is a L-amino-acid oxidase activity
Aspect: molecular function
Evidence codes: IEA electronic annotation

Genes annotated directly (1):
- IL4I1 (interleukin 4 induced 1): enables, IEA
